Organism: Homo sapiens
Source: Probes & Drugs

Targets (4):
- PIK3CD (phosphatidylinositol-4,5-bisphosphate 3-kinase catalytic subunit delta): biochemical pActivity 6.52
- PIK3CA (phosphatidylinositol-4,5-bisphosphate 3-kinase catalytic subunit alpha): biochemical pActivity 7.22
- PIK3CG (phosphatidylinositol-4,5-bisphosphate 3-kinase catalytic subunit gamma): biochemical pActivity 8.1
- PIK3CB (phosphatidylinositol-4,5-bisphosphate 3-kinase catalytic subunit beta): biochemical pActivity 6.57

Compound: AS605240
